# acetylcholine:proton antiporter activity

Organism: Homo sapiens
Source: Gene Ontology annotations
Aspect: molecular function
Evidence codes: IBA biological aspect of ancestor; IDA direct assay

Enables the transfer of a solute or solutes from one side of a membrane to the other according to the reaction: H+(out) + acetylcholine(in) = H+(in) + acetylcholine(out).

Genes annotated directly (1):
- SLC18A3 (solute carrier family 18 member A3): enables, IDA PMID:20225888; IDA PMID:8910293; IBA

Identifier: GO:0005278
Synonyms: acetylcholine:hydrogen antiporter activity
Parent terms: is a acetylcholine transmembrane transporter activity; is a proton transmembrane transporter activity; is a antiporter activity
